# protein/peptide modification: decreased (hydroxyurea)

Organism: Saccharomyces cerevisiae S288C
Source: Saccharomyces Genome Database phenotype annotations

Genes whose perturbation gives this phenotype (1):
- GLC7 (type 1 serine/threonine-protein phosphatase catalytic subunit GLC7): overexpression, classical genetics, alpha-factor block release, decreased levels of phosphorylated Rad53p PMID:19884341

Parent terms: is a protein/peptide modification: decreased
